FUS3 (AT3G26790)
Arabidopsis thaliana, AGRIS AtRegNet

DAP-seq targets, PMID 27203113 (2461):
BLH11, AT4G10895, AT4G17310, NRPD1A, ATCHX5, TRM27, AT1G06420, AT3G56880, AT3G45490, AT1G65920, AT4G07650, AT1G42375, AT5G67050, AT2G34700, AT4G07518, AT5G14350, AT3G29774, AT3G44793, AT1G54217, ECS1, AT5G17830, AT2G26780, ATL5, AT2G42660, AT1G30070,
AT3G15480, ZW18, MAB1, HKL1, AT1G25570, ATA27, RBOHB, AT2G32487, AT2G06775, AT1G65090, AT5G50111, AT1G31510, AT5G20550, AT5G02890, RECQSIM, SCL3, ROXY1, ADF9, AT1G76580, XTH24, AL6, MET18, PEL1, FMO1, AT1G21560,
AT1G23050, AT3G13780, AT4G18540, AT3G42316, AT1G77655, AT3G61160, AT3G42340, GPAT6, AIG2, AT4G09530, MYB63, SWEET7, CRK10, BAM3, NUDX25, AT1G15670, AT2G41890, AT1G20070, SLG1, AT3G05500, AT1G69030, AT2G22180, KAC2, AT5G66290, AT1G61667,
MIR169e, HESO1, AT5G42490, AT5G25200, AT3G21210, sks18, AT5G12085, SMB, AT1G08580, AT3G44050, AT1G32763, AT4G37380, AZI1, TTN5, AT3G12910, CYP71B38, AT4G34760, AT4G05588, AT3G45180, AT3G43303, AT1G73120, BGLU35, AT5G13250, scpl22, AT1G52700,
AT4G07890, AT2G24880, AT1G60690, WIP5, NAC061, bZIP4, AT5G32485, AT1G35820, AT2G12560, AT4G06658, LRX2, AT1G56555, AT2G06860, AT1G31760, TSK, AT5G37476, AT4G29100, LOB, WAG1, AT1G67870, AT3G46700, AT4G09780, MMT, AT4G16270, SESA4,
AT1G72250, AT5G65290, EXPB3, AT5G61445, AT3G51636, HAM4, OLEO3, AT5G43180, AT1G59630, AT5G56610, AT5G32169, AT2G25280, AT4G20080, AT2G12010, VATG3, CYP716A1, AT3G59850, AT2G11630, AT2G36210, AT4G04426, AT5G47980, BCAT-2, TPS10, PRT6, GPT1,
AT1G06500, VGD1, AT2G15020, AGL15, AT1G38140, AT3G43146, AT2G27240, AE7, AT5G16700, FAD3, AT3G15630, EMP1, AT4G36860, AT5G66816, AT3G11180, PEPR2, AT1G62500, AT2G24800, AT1G38340, AT5G13917, SKS6, AT2G46640, AT1G20690, AT5G28672, AT3G50610,
AT4G06601, ICL, AT5G28927, ftsh10, AT2G19390, AT3G52860, GH9B13, AT5G35146, AT1G40121, AT4G03873, AT2G16610, CLE43, PBD1, AT3G05425, NRS/ER, SR1, AT1G71250, AT4G18282, AT1G47786, ADS1, AT4G34810, AT3G59120, AT4G06700, ATCSLA09, DDB1A,
AT4G06511, AT4G07330, AT4G27250, POK, AT5G19290, AT2G46320, AT2G01810, AT1G66880, AT5G53410, AT4G32700, AT5G08460, AT1G10385, AT3G58800, AT1G41920, RH1, PME7, XCP2, MTM2, AT5G26190, AT5G44417, TCP15, MIR171c, LGO, PUB26, RIC6,
AT4G06525, AT1G38390, AT5G51780, AT5G53940, scpl33, AT1G66130, AT2G11345, GPX5, AT3G60245, AT3G03940, AT3G45630, ABA1, AT3G30700, AT5G28865, PLP1, AT3G19515, AT2G13115, AT5G17165, TIP4;1, AT1G22510, AT2G34315, AT4G31895, GH9B14, SNRK2-8, AT2G16955,
ARF2, CLE44, ABCC8, AT4G28690, AT2G07510, WRKY35, AT1G30795, ZF14, AT5G03700, EDA12, ACX6, TIL1, AT2G36500, AT3G13130, AT4G01200, PME1, SEC8, AT5G43520, KINESIN-13A, MIR394a, ATS1, AT1G47570, AT5G32430, PYL5, AT5G23380,
AT1G26100, AT1G61650, ABO3, CYP5, ATSAC1, DEX1, AT5G55770, AT4G07595, GSL04, AT1G13750, AT2G25780, FBS1, NRT2.2, AT1G80000, AT5G51520, AT4G06728, TGA10, IPT9, AT5G34835, SHN1, AT2G07020, AT3G04190, AT3G19055, AT1G29830, AT1G30250,
AT2G41780, AT1G58122, AT3G44115, AT3G44205, AT2G28450, CKX5, EMB1030, AT5G56050, AT1G41746, AT5G10190, AT5G54045, MYB95, AT3G52360, ATXRCC1, GA2OX8, PDF1.2, AT2G17710, AT1G51175, AT3G23245, GA1, AT5G49420, GRP16, AT1G25530, AT3G28155, AT5G30060,
AT4G07932, DOF4.4, AT5G31662, AT4G37080, AT3G33537, AT1G49200, ORP2B, LCR40, AT2G41970, AT1G04320, AT2G30362, FATB, ZFHD1, AT4G29000, ENP, MSRB7, AT-HSFB2B, AT2G47120, AT2G03270, PEN2, CYP702A6, AT3G04970, DR4, SEC61 BETA, SBT3.12,
AT3G44710, AT1G62181, RBL2, AT5G41120, AT2G25890, AT1G10880, AT3G31359, UTR3, ARF1, AT2G14600, AT3G33131, emb2742, AT5G13130, LPPepsilon2, APL, AT3G14040, MYB1, CAT4, AT5G01890, AT5G51790, AT1G45229, AT5G55750, AT5G46660, RAP2.4, CPK23,
AT4G21880, AT2G20650, CYP71B22, TGA6, AT1G19420, AT2G48030, AT5G33100, RBCS1A, AT4G00280, FIP2, AT4G07936, MIR319c, AT5G60160, WRI4, AT5G24130, AT1G19900, AT2G12330, AT4G03865, AT4G16970, AT2G27535, AT1G15840, AT1G30475, CYP79B3, SGR9, WNK1,
AT5G46580, AT3G01190, AT1G17960, AT3G42330, AT3G30715, UPL6, SARD1, AT1G29680, AT4G01890, CYP90D1, AT1G67328, AT2G12680, AT1G15290, AT1G56210, AT1G21000, AT4G07944, ATLP-1, AT5G36185, AT5G02230, ASG5, AT5G31923, AGL77, AT5G61630, ARP6, SK16,
NRT1:2, WAKL7, AT1G51805, AT3G21791, AT3G42220, CER1, AT4G03827, HEC2, AT1G50100, AT1G18060, AT2G40500, CYCA1;2, PDCB4, PFA-DSP1, AT4G34450, AT3G32040, AT4G31860, AT5G25860, MSBP1, AT1G12070, AT5G07970, HAF01, AT2G32200, MYB84, AT2G11090,
LEP, SMAP2, PUM23, OCT1, AT4G18823, AT2G33440, AT3G26260, AT2G39782, AT1G01660, ATS9, OEP16-1, AT5G39910, AT5G28524, AT2G15045, AT2G35765, OLEO1, GTR1, AT4G06579, HEN2, TEM1, SNRK2.9, AT2G10100, AT5G06940, AT1G61900, ABCI14,
AT2G25120, AT1G38450, AAE12, AT3G13432, ATM1, AT4G25610, CLE6, AT4G14720, AT2G15260, AT5G24230, AT3G22270, OFP14, LCR32, AAS, AT3G33075, AT2G17920, TGG3, RPK2, AT3G30838, AT2G10660, AT4G36370, FT, AT4G34419, AT4G07933, LCR72,
AT1G29660, AT5G18650, AT5G37160, AT2G20690, AT5G42110, AT3G26800, AT3G10880, AT1G20940, MS1, AT2G30115, AT1G28390, GATA12, DIP2, AT3G55190, MYB59, DJ1F, CRK4, AT4G07693, AT3G20975, DFL1, WRKY23, AT3G31051, TMN6, AT5G26070, AT1G21738,
MIR862, AT5G32702, AT5G24760, HSP17.4, AT3G05936, CLH1, AT1G22250, AT5G03820, PSBP-2, AT5G41310, ANTR2, AT1G28080, TPS04, AT5G10278, AT1G75140, AT2G07470, CYP714A1, AT1G76800, AT2G13390, AT2G10190, AT1G56020, DL3, OCT3, AT3G18291, GalAK,
AT5G27020, AT3G51642, EXPA12, DOF6, AT4G07938, INO80, AT4G22940, AT3G51057, AT3G42803, AT5G55800, AT3G07620, AT4G24610, HB21, AT4G13263, AT4G30540, AT5G57790, MIR419, PPOX, AT4G32924, DCL1, AT1G26660, BGLU34, AT4G12050, AT5G60760, CW14,
AT5G45880, AT3G29769, AT5G37240, AT2G10720, AT2G25720, AT2G01240, AT4G19720, CDS4, AT5G26710, PGA4, NOV, ELP, VSR1, AT4G06552, AT2G10602, AT4G38825, AT2G10205, MIR395e, AT2G43500, AT3G26539, CRK23, ABCD2, MEE26, ERF6, AT1G72210,
AT4G00270, TRM23, AT3G57630, AT3G15940, AT5G37790, TCL2, RecQl3, AT2G10670, AT4G08100, AT3G57680, AT2G38790, AT1G66260, EXPA2, AT1G11370, AT5G02570, HEN1, CYP724A1, VGDH1, AGL13, AT1G42100, AT5G53790, AT4G27280, AT1G41743, AT1G29090, RWA1,
AT3G53010, AT5G35910, AT4G15150, AT2G17960, AT4G11000, AT1G37095, AT1G41803, AT1G80865, VPS35B, AT1G59453, AT3G16660, AT4G02660, GASA1, TOC120, AT2G29654, MIR396a, AT5G59080, AT5G31891, DWA2, BGAL5, AT5G04120, BGLU27, TIP1, AT2G05680, AT4G21920,
SYP31, HKT1, AT3G22410, AT5G11930, ERD1, PHT1;9, AT1G66850, NADK3, AT5G63085, FLA5, AT4G29710, AT2G13920, AT3G33100, AT1G14580, CKX2, AT1G34392, AT5G53360, AT3G14340, CYP710A2, AT4G08871, SESA1, AT4G20310, PGAZAT, AT4G05613, AT4G09644,
AT2G01422, AT5G02930, AT3G52440, AT5G23180, AT1G21300, SD1-29, AT3G25715, UMAMIT31, MIR156e, AT1G62290, AT1G74510, AT1G73460, GID1A, AT5G47030, AT1G33290, RBP1, AT5G60460, AT3G27800, AT3G47170, AT1G55430, AT5G33387, MYB52, AT1G32570, AT1G42580, AT1G72580,
AT5G49110, AT4G08991, tny, AT3G10810, AT3G44006, KT2, NEET, TT8, AT3G13898, LCR39, AT3G57580, ABCF1, SDG25, AT1G44830, AT1G49938, ABCF3, HCC1, SCRL15, MYB58, OBE2, AT1G10640, AT1G30020, AT3G48195, AT5G56240, AT5G31092,
GA3OX1, AT1G40390, AT4G19430, LTP6, AT3G33154, AT1G53460, AT5G05640, HEC3, arpc2b, CAC2, MEE23, AT1G68390, AT4G15680, AT4G10480, YUC4, AT4G37510, AT4G04545, AT1G48800, AT2G12950, PRB1, AT5G29036, AT4G28020, AT5G31999, MKP1, AT3G07090,
LBD20, ABCG17, ACT1, NPC2, NF-YB6, GASA6, CIPK26, FUT9, AT2G18010, AT4G06508, AT1G40084, AT2G38350, AT3G39230, AT3G19030, MPK16, AT5G46960, AKR2B, AT4G16155, AT3G57620, MEE62, UBC17, AT3G22250, AT1G02228, AT5G37150, BNQ3,
DEK1, AT5G02420, AGD6, SPI, AT5G61890, NUDT17, AT1G32110, AT4G19520, AT3G33074, FUT3, MYB51, AT5G11550, AT2G07460, AT1G23160, RABA5d, UMAMIT11, AT1G23640, AT2G22241, NPC1, AT5G33391, SPH1, MUR1, AT1G06990, AT4G18260, AT2G11465,
CYP705A4, AT1G20132, AT4G07324, AT1G70720, MIR167d, AT3G25430, AT1G14390, AT1G54280, AT3G46345, AT5G15725, AT3G30370, CBL5, AT4G29620, AT1G24600, AGP27, AT3G33175, AT3G15800, AT3G33058, AT5G26890, FPF1, ZFP3, PLT1, ML1, AT1G71470, PHB,
AUG6, GolS10, ABCG34, AT1G19990, AT4G16550, AT3G04210, AT2G10500, AT1G26762, AT5G61470, AT1G72410, AT3G30580, AT5G37145, ZFN3, AT5G19420, AT3G43864, AT4G15690, CLE4, AT4G37483, AT3G22415, AT4G20325, AT1G68875, AT5G44500, IRT1, AT2G10175, AT5G32576,
AT4G07425, AT2G20805, AT5G50801, AT1G61890, AT3G54940, AT4G27810, AT1G78915, AT2G31010, AT1G73430, AT5G28935, MBD3, AT4G06621, AT3G23172, BPM2, AT2G45910, AT4G12900, AT4G32530, AT3G33077, AT4G08078, NOF1, AT5G50940, AT3G48210, AT2G44800, AT2G33430, CER10,
AT1G41690, AT5G25430, AT3G04732, AT3G30650, AT5G37795, AT2G34655, AT5G10580, PRS, AT5G32678, JAR1, AT3G49910, AT1G05805, PUM12, AT1G23460, AT4G21366, WRKY48, EMB2753, AT3G42728, MAX2, AT2G07430, AT5G41780, AT5G54145, ROPGEF1, AT3G14580, AT1G04650,
AT2G09865, AT1G31050, AT1G59835, PLA-I{beta]2, AAE15, AT5G22794, AT5G56061, AUG2, AT2G42485, AT5G05190, MYB30, AT3G04220, AT1G20150, BGLU28, AT5G15240, AT3G57120, AT5G01849, AT3G19500, AT4G05590, AT5G47050, AT5G28920, AT5G37360, AT2G17080, AT2G38646, AT5G22810,
LCR61, AT1G32190, BETA-TIP, AT3G43291, AT5G12850, AT3G58260, AT2G07360, AT1G52300, AT3G58630, AT3G53310, AT4G28340, AT1G23130, AT1G42045, AT5G28143, AT2G47870, LHCB4.3, AT1G56150, AT4G04223, AT3G29252, AT5G42930, AT5G31927, AT1G03830, IPT7, AT1G54400, AT3G57440,
AT1G50380, AT1G38185, ACR4, AT2G11780, AT5G32345, WRKY57, CCD8, APK2A, AT1G34042, XTH31, AT3G33160, DIN9, PGP10, PAL1, AT5G46070, AT1G37113, AT3G33065, MAG2, AT2G24110, ANL2, AT1G38460, AT1G53705, AT1G66610, CPK24, AT3G30737,
AT2G28690, AT4G06732, XIK, PCFS4, TTL1, AT1G42470, AT4G12450, ILL6, GA2OX5, GATL4, AT5G22580, MYB3R-4, AT3G20010, BRL2, AT1G21330, AT1G76892, TPR9, AT2G28490, VAMP723, AT5G34623, AT1G54575, AT3G45710, AT2G07620, AT4G18690, AREB3,
AT4G07590, AT1G23170, AT5G28600, AGL72, GA3OX3, AT2G34150, AT4G25940, AT5G29568, AT2G06910, NF-YA4, SESA2, AT1G43320, RLP15, AT4G04760, RIC10, EMB2729, LUG, AT4G26950, TMN7, AT2G11778, AT3G12130, AT1G35190, AT3G12590, GDU6, PI,
MUR4, IQD19, CLE18, AT5G51560, AT4G10550, AT1G07100, AT3G02010, ST4A, AT3G32465, AT3G62350, AT4G32378, ST4C, AT2G27900, AT2G07230, AT3G08650, AT1G44941, AT2G32870, AT3G22022, AT2G32320, AT5G31804, E12A11, AT2G11460, AT1G19310, NLM1, SHN3,
Fh5, AT5G67020, AT1G74640, AT4G01455, AT1G19840, AT1G68940, AT5G46950, AT1G12810, AT4G06492, AT3G31400, SUC2, AT2G05310, AT1G44940, AT4G00910, GRP23, LOG9, MRE11, PA2, AT1G47780, AT3G42713, AT1G33120, AT1G72070, AT3G08820, ATX1, AT2G24170,
AT2G29660, AT5G34858, AT5G17560, AT5G12070, ZIGA4, AUG3, AT5G32017, MOS11, LUP5, ABCA12, AT2G06303, AT1G58460, PP2-B11, MIR169a, MYB107, AT1G36300, AT2G44940, WRKY65, AT5G33230, AT1G53282, AT5G33254, HAT3, IDL4, HB-2, MIR169n,
MIR169c, ALD1, AT1G75590, IMPA-7, AT3G42256, AT4G07706, MIR400, AT1G49940, AT2G33320, AT5G28824, MYB41, AT1G48990, ARL, AT5G50361, AT5G42690, NAC066, FLC, AT1G18486, AT2G45406, AT5G19890, AT3G16780, PAP19, AT5G59330, AT5G49138, YUC5,
AT3G54270, AT4G07454, AT3G43880, BLH8, ILP1, AT3G30668, AT1G69190, AT3G24250, AT1G27752, AT1G23200, AT3G53070, AT1G79150, AT2G16980, AT1G22180, AT5G12050, AMR1, AT5G10760, AT1G14470, AT1G70518, PGSIP1, SYCO ARATH, LNG2, AT4G28870, VPS26B, AT2G06885,
PSEUDOSRKA, AT5G32410, AT1G61740, AFH1, AT5G58575, AT2G40260, AT5G23212, NF-YA7, UBQ9, ATL43, AT3G63020, AT1G37471, MEE47, AT3G52240, AT3G29634, AT4G06631, AT1G34630, PKR2, SESA3, AT5G29034, AT1G52210, AT1G36441, ALIS1, AT1G35465, MYB93,
AT5G07310, AT1G36395, AT5G60800, AT4G00114, APG12B, AT1G06900, AT1G18910, AT1G33890, BLH2, AT4G37553, PHT1;8, DIM1B, AT3G03350, AT4G20362, AGL99, AT3G43147, PUM8, VLN3, CUL4, NIH, HMT-1, AT2G07710, PFA-DSP2, AT2G10590, MLO10,
AT4G36230, DRL1, AT3G05980, ACC2, AT3G15640, CYP94D1, AT2G31625, AT3G24390, AT1G36225, AT4G30460, AT5G32400, AT3G23645, AT2G06020, SCL8, GL22, ZFP6, AT5G34864, SEC1B, AT3G17110, AT2G17810, AT3G54830, CASP, PMAT1, AT4G29200, AT2G13273,
TRFL9, AT3G23633, AT2G20080, AT2G35850, MAF5, AT5G31572, BLH4, AT2G14843, CHLM, IGMT5, ARI4, AT5G52160, AT4G23580, AT4G23870, AT1G42300, AT1G41850, AT3G30748, ATL3, AT1G64561, AT4G08410, DXPS1, AT5G37310, AT2G04066, MUB1, IDD14,
AT3G28590, SDT, CMT1, CYP710A3, AT3G33080, AT3G21460, RSL2, AT1G40630, EXPA7, AT5G28760, AT5G21535, AT5G62290, AT3G19910, AT3G42047, AT3G58165, AT3G20160, MYB4, AT5G39330, AT1G52140, AT3G28940, AT3G22350, PEL3, AVA-P2, BGLU17, AT3G33103,
ATMIN7, AT3G14360, AT2G10530, PHO1, AT5G45560, AT2G18150, AT3G32036, GYRB1, AT4G00670, AT1G30820, AT5G35341, AT1G71240, PEX11A, AT2G25790, CCR3, MEE3, AT2G14590, sks16, AT2G07520, MEE29, A7, AT5G43570, AT5G06755, AT4G26210, AT5G53820,
SHR, TOM1, MYB25, ATZW10, AT1G66345, MBD13, AT5G38620, AT5G29562, AT5G53850, AT1G78095, AT1G34590, AT2G28660, AT1G23990, AT2G25510, AT3G33124, RGP2, AT4G06718, GPAT3, AT2G18370, AT2G18969, AT3G07010, MIR402, AT4G07896, AT1G48325, LBD25,
GSL03, AT2G36720, SPL3, MYB61, MYB68, ENODL12, AT1G56120, AT2G31080, HCF153, RGP4, AT3G51150, AT4G23000, BRS1, LCR42, AT1G07560, AT2G38152, AT4G31250, AT3G18050, NIP6;1, AT1G09710, APT3, AT5G03660, RTFL21, AT5G07640, AT5G28470,
ABCI21, AT5G07685, AT3G23060, UPL1, AT2G04570, AT4G13500, AT5G31302, RLM3, AT1G24140, scpl31, NET1A, AT5G22390, AT4G09360, TRM25, AT2G05690, CDI, FAR8, AT1G62370, CBL8, AT1G09220, GH9B15, LCR83, AT2G19650, XYP2, AT3G50850,
SETH5, ESP, UMAMIT36, AT5G54300, AT5G22760, AT2G05160, HMA4, FAR1, CYP705A30, ESC, AT1G66480, AT3G53590, ACR5, AT5G25754, AT4G04990, AT2G35075, CYP735A2, NIMIN1, PAB8, AT2G47550, GAT1_2.1, AT5G60710, MCM9, AT4G06530, AT5G12340,
AT5G24735, AT3G03770, GBF6, AT2G27680, BCAT3, AT4G31060, PDLP2, CIPK22, CEP3, scpl28, ABCG41, AT1G80020, AT4G16140, PEX1, AT1G43835, AT2G11360, OFP18, AT2G07440, AT3G45256, AT5G46890, FRO2, AT4G08949, GDU5, LBD31, AT2G43235,
AT3G11740, AT4G06569, AT2G38180, AT3G23470, AT1G26320, EMB2656, RLP24, AT4G09930, EFE, AT4G22850, PAR2, SBT4.12, AT4G03825, AT4G16095, RGF2, AT5G38750, AT3G15980, AT1G15190, SPPL4, AT1G30473, AT5G35615, SBE2.1, AT2G29995, EXPA8, AT2G13690,
AT3G05390, AT3G23740, LRL1, AHL19, AT5G16567, AT1G12064, NAC075, AT3G05410, AT1G21010, AT4G09587, IPT6, AT4G32105, AT1G61260, AT5G32487, AT1G41730, APR1, AT5G35995, AT5G01200, AT2G11983, GLTP2, ATLIG4, AT1G33180, AT3G30716, AT5G37470, AT3G11420,
AT1G68526, AT5G55110, AT3G60286, UCP5, AT5G39473, AT2G14760, AT1G71691, UND, AT2G20320, AT5G28310, AT2G06165, CHX11, MIR420, ARF19, AT5G37474, OTP86, UMAMIT14, AT3G43540, AT4G06586, AT2G23230, GAMT2, AT4G06547, AT1G24148, AT1G68630, AT2G33890,
PHI-1, PETC, AT1G74750, MIR167c, AT5G67290, AT1G30350, PDE337, AT3G30436, AT1G78172, PCK2, AT5G32875, MKK5, Hop1, AT3G17890, AT4G16330, MIR169d, AT5G25490, AT2G17500, AT2G06904, MLP31, AT2G42930, MIR169g, MYB65, AT4G17486, DPBF2,
TDR1, AT2G31700, AT1G45207, AT1G32780, AT4G37440, AT3G28480, MEF22, TLP10, AT1G44050, AT2G36410, MYB94, AT4G33780, AT1G71950, KCO3, MYB64, AT1G38550, SSL2, AT3G24230, AT3G48344, GYRB2, AT3G43730, PP2-B12, AT1G73580, RTFL4, AT3G57470,
HAF2, AT4G24860, GLN1;5, AT5G28929, PUB23, CalS7, AT4G27870, TTL4, YUC10, AT2G30060, AT1G09470, LSH10, MIR160a, BGAL1, AT3G26265, SAM-2, BGLU45, ABCG21, MSRB2, scpl30, AT1G40470, AT2G10280, LAC16, AT2G02835, AT4G13840,
HYH, AT1G74140, MYB55, AT5G04970, AT2G25169, AT4G15470, UKL5, AT4G19380, AT2G14796, NFD6, RALFL13, CYP96A14P, AT5G22890, BAP2, MEE57, AT1G34090, HIT1, MCT1, AT5G21020, OTC, AT5G64120, AT1G28160, AT4G07965, RL3, LCR10,
AT5G24879, AT5G20700, ZFP11, OLEO4, AT1G04840, AT2G06166, AT1G30540, SUP, AT1G02391, VIT1, ASPG1, AT3G32425, AT1G31310, UBP8, TBL34, AT3G29725, RIF10, AT4G10845, AT1G13570, ABCA5, AT4G24440, STI, AT4G05556, RGF3, AT1G72100,
SKL1, AT2G47880, AT2G47410, AT5G24890, AT4G14390, AT4G06646, AT5G39995, AT2G06370, AT1G22120, NIG, AT3G42251, AT2G34185, AT3G29700, AT3G19740, LACS9, PIN5, AT1G69570, ACA.l, AT2G07790, ABCG7, AT5G23110, IAA1, AT3G33064, SUT2, AT1G23350,
AXR3, AT2G06940, BCAT4, DRNL, AT4G09920, EXPA1, WIT2, CRA1, AT5G04310, AT3G29032, AT4G30770, MYB21, COR413IM1, XTH2, AT3G02320, AT1G42250, B70, PIT1, ASML2, EDA4, AS1, AT3G25795, AT1G33440, AT1G26815, AT5G58300,
SAMC1, AT1G27660, AT2G07687, AT3G32964, AT5G34860, RHF2A, AT3G03670, AT4G39195, AT3G12850, AT4G06607, AT5G18525, AT4G02580, AT1G78260, AT3G33082, AT2G31690, AT1G60670, AT3G47240, AT5G18600, AT1G78810, ATATH8, AT3G12020, CHR38, SK32, AT1G47900, WOX2,
PANK2, AT5G28200, RABA1g, CPD, DRT100, AT5G29033, AMSH1, AT3G62840, AT5G29565, AT3G42886, NAC020, AT2G22820, KP1, AT4G06503, AT3G28830, GRP17, BXL1, RKL1, AT5G27970, AT5G07980, PHO1;H1, M10, AT1G41750, AT1G62975, CYP82C2,
AL2, AT3G42254, AT3G06870, LOG4, AT1G18900, AT1G58643, AT3G29260, AT3G21371, AT2G28150, CYCB3;1, AT2G19806, AT4G32330, AT1G03910, AT2G28780, AT5G37030, MYB90, UGT71C1, GSL05, AT3G42320, U2.7, AT2G41670, HSFB4, AT2G01560, HIPP25, AT5G62580,
AT3G42181, IAR4, BSMT1, XTH20, FDM1, AT4G25250, AT1G47317, AT5G19257, AT4G08099, AT1G64618, NLP7, DOG1, AT3G52480, AT3G20200, AT4G06750, TSD2, RLP44, TGA9, AT4G06533, AT1G72080, AT5G35413, AT4G12500, SPA4, NRAMP6, SPK1,
AT2G32885, AT3G52490, AT1G28990, MSR1, AT1G24575, AT4G06498, CYCD2;1, AT2G44090, AT5G57391, AT2G03320, AT2G09820, SUA, AT1G70020, AT3G54000, AT5G16280, AT5G13240, AT1G28135, AGP30, AT4G13968, OFP13, PSBQ-2, WOX8, AT4G11170, ICDH, AT5G43420,
AT2G14475, CALS5, AT1G63010, AT2G06170, AT4G36580, bZIP3, YUC6, AT2G13590, AT2G13170, MYB122, AT1G43580, AT1G21475, AT4G05160, AIL6, AT1G18950, SIM, ATMAP4K ALPHA1, AT2G45460, AT4G33420, AT2G02840, AT1G75510, AT2G43240, AT1G68470, AT5G66430, MIR396b,
AT5G12350, CYP72A9, AT2G29679, MIR160b, LTP3, CYCA1;1, AT1G18540, PCN, 5PTASE11, AT5G34990, AT2G42050, alpha-ADR, AT4G08033, AT1G42525, Rap2.6L, AT2G01023, NAC076, AT5G20670, AT4G31080, AT5G15320, AT5G23350, TUB6, AT5G33257, AT1G26720, RAPTOR1,
AT5G22490, ROC1, AT4G01985, RUS6, MYB86, NAC100, AT3G06310, GPK1, TRFL7, AT2G36690, CBSX5, SLO2, MLP328, WIH2, AT5G45180, AT5G52280, AT4G33770, AT4G11270, VIP2, AT3G22133, AT5G47340, EIR1, AT1G12050, AT3G57500, emb2076,
AT3G26612, AT3G32220, IAA7, AT3G58410, AT4G32100, AT5G52850, AT1G55265, AT2G27660, AT1G37405, AT3G32035, AT5G32519, AT2G12855, AT5G65207, CPC, ENODL20, AT4G08115, AT1G21835, PRE1, AT3G02160, AT5G19095, VPS54, AT3G15650, ABCG22, RKD2, AT3G02630,
AT2G32235, 5PTASE13, ARO4, AT5G01660, AT3G27480, AT1G15045, AT5G39240, AT2G04700, AT2G18810, AAE7, AT5G52730, VND1, AT2G43880, AT1G30320, MIR390a, HR1, AT1G72140, FPA, AT2G11180, AT5G62280, AT1G37160, EDS16, AT1G17150, LBD40, AT4G39700,
AT1G10750, AT2G12580, UTR2, MIR166d, CSLB03, AT2G46662, AT3G22150, MRU1, ULT1, AT1G07280, AT2G39980, GSL09, CSR1, AT1G05870, AT3G30212, NAC058, ACA11, CHIA, AT2G25480, IQD28, AUX1, AT2G38980, MYB7, AT1G26350, AT3G29771,
AT1G21060, AT5G52882, AT2G06760, NAR1, LUP2, MOT1, FBX2, AT2G16990, MYB46, AT2G22750, MAKR5, AT3G30744, AT2G09953, NRPB9B, AT1G71870, ARF1A1C, TCP5, DCL3, AT5G13500, ABCG13, AT4G28410, AT5G60170, AT5G28253, KAPP, AT1G72290,
AT3G59680, AT4G06716, AT3G49300, AT1G02040, F8H, CRF3, DEG13, AT5G67390, LPP3, SUC1, AT5G31702, AT5G03837, PLP3b, AT1G77640, GAE6, NAC012, BGAL14, AAE13, AT5G65220, AT3G50320, At17.1, FLA7, AT1G67060, AT1G21020, AT1G34340,
MYB69, AT1G60840, TLP2, AT1G69160, AT1G14040, HB4, OFP6, AT3G08960, ZFP4, AT5G25102, GRF1, AT5G20950, ZIP3, AT5G42530, AT2G37780, AT2G27090, AT1G12100, CHX10, AT1G20790, AT1G19010, SRF3, NEDD1, CYP81D6, MYB73, AT2G27700,
AT1G24733, PIP1B, AT3G42714, AT3G51400, SESA5, PG2, sks10, AT1G62460, AT3G43270, SIP2, TRM22, AT4G34588, LURE1.1, PSAD-1, AT3G09730, AT5G51670, AT2G20595, AT1G06710, MSL2, AT1G05960, AT4G10170, ALPHA DOX2, ABCG31, AT2G17556, AT3G01890,
AT4G19860, CHLI1, DUF6, AT1G26940, AT3G33069, AT4G08151, LBD37, ZPR4, AT1G17970, SULTR1;1, CO, AT5G48630, AT1G60060, AT4G03450, LARP6a, NAC086, AT1G65385, AT5G57785, AT1G61000, AT2G26120, AT5G24350, AT3G25190, AT5G56367, ECT6, AT1G14120,
LEA, MIR169b, AT3G31955, AT4G32870, AT1G02080, AT3G14520, AT5G35802, AT3G51280, RAC2, AT1G70270, AT1G52200, AT5G61140, AT4G32460, AT1G47880, Nek7, AT4G39130, AT2G10250, AT3G29385, AT3G27030, CYP72C1, GATA3, AT1G43502, AT2G06480, GATA9, emb1187,
ASE1, AT5G55040, UBP14, SOL1, LDL2, CLPR4, PAL4, KCS18, SPL4, AT3G58060, AT5G50120, AT1G19810, AT2G47560, EMB3003, AT1G42570, AT2G06335, STY46, EDA31, AT2G32415, OST1, AT3G12545, AT2G18480, AT1G37015, SAG29, AT3G11390,
AT2G28960, AT1G36070, RHS6, NAC074, CYP71A12, MIR416, AT4G05636, SP1L3, AT5G40800, AT5G11420, ACS7, IPT5, AT4G02740, MIOX4, AT4G19510, MHX, emb2411, AT1G61255, AT5G30628, AT5G32434, AT4G24090, AT3G41979, UBP26, CYCT1;3, AT1G58265,
AT4G31930, AT5G28698, AT3G05300, SGR5, MYB83, AT1G33817, AT1G26665, AT3G30170, AT1G64620, AT5G32143, AT1G05136, AT4G22050, HSL2, BPEp, AT2G07483, MIR156g, AT5G10310, AT2G15815, AT3G53365, CTC1, AT3G21470, AT5G24600, AT2G21430, ATPMEPCRC, TT10,
IAMT1, ENO1, PPa4, AT2G19200, AT5G66340, AT4G06626, AT5G19950, FTRA1, AT3G28157, SUVH5, AT1G40076, AT1G18160, CYP98A9, AT5G55620, FLA9, RH39, AT1G27110, HSI2, AT1G56100, PAP2, ARCK1, AT2G13116, MTP11, SDH2-1, AT5G51400,
AT5G27370, AT4G07738, AT1G30090, AT2G25150, CUL2, AT5G66910, PME5, KCR2, CYP71B26, EXPA4, AT4G29950, AT2G19910, AT4G11800, BLH1, AT2G10300, AT1G07440, AT5G37840, CYP705A24, AT1G80580, AT1G04990, AT5G66940, AT5G12060, CRU2, AT2G17043, AT4G15860,
FBL17, AT5G36080, AOP2, AT5G48140, AT5G19473, WRKY72, PDV1, AT5G32517, AT1G06690, DDF1, AT3G58640, AT5G53100, AT5G35575, FAH2, AT5G47229, AGO10, AT1G17620, NIA1, AT3G56120, CLE7, AT3G30216, APX3, AT5G66250, SOS2, AT2G29670,
AT4G00940, PAP21, AT3G54730, AT4G03540, AT4G05500, U6acat, NET1D, emb2410, MEE11, AT3G07150, PIP3, UGT74F2, AT1G52060, WOX4, AT4G23215, AT5G38200, AT3G17580, AT3G48346, AT3G06962, AT1G07128, AT1G68240, AT1G67130, AT3G43230, NIP5;1, AT1G30720,
AT2G31240, AT3G28200, SEC1A, AT1G79870, AT1G61850, MIR166a, NTRC, AT4G22513, MENG, YUC8, AT4G24810, GA2OX4, ARR3, AT4G28085, AT5G25840, AT1G43060, AT3G41761, MLO15, AT2G27980, AT4G04313, AT5G40810, BAP1, AT1G13607, AT2G45810, AT1G24270,
AT2G01260, AT1G67340, AT3G13480, AT2G06917, AT2G05171, AT4G01460, AT1G63810, SCO2, THO7, AT5G66580, AT3G18957, AT2G18890, LIG6, AT1G18460, LCR71, AT3G24330, TRM11, AT1G60890, AT1G36270, AT4G06515, UBQ1, AT5G22930, AT1G71695, HRS1, GDH3,
AT1G49330, AT3G43770, AT1G62760, TCP12, HCF243, AT2G10110, QUA3, ENODL22, AT5G23665, PLT2, AT2G11450, scpl6, AGO1, AT1G63490, CSN5A, AT3G05150, AT5G22470, AGL14, AT1G57860, AT2G25420, AT3G01202, BOR1, BRG1, AT4G15755, AT3G51870,
AT4G07760, AT4G07825, AT4G30310, HDA7, SDH1-1, AT3G33555, AT1G50650, AT5G51490, RBR1, PLL3, AT5G52055, AT5G06278, PIF3, TPS21, AT2G47440, AT5G23575, AT1G58120, APM1, AT2G13623, AT4G30130, AT3G08570, AT1G64310, AT4G06571, AT1G03710, AT1G53370,
CAX6, AT2G03240, CYP71, AT2G28920, AT1G33813, AO, MAML-4, AT2G13335, MEF18, HB-8, AGL20, AT3G55300, AT1G40115, AT1G17340, AT2G45360, AT2G08986, AT3G05320, AT1G10652, HA11, IAA30, MYB81, AT2G15120, AT4G17915, ESE3, AT1G58050,
AT5G56260, PBE1, RAD54, ERF38, AT3G19850, AT2G44240, AT3G16330, AT2G42640, AT4G06668, AT5G24370, MSRB6, AT4G06564, AT1G64920, RCD1, AT1G53420, KNAT2, DGK5, AT4G07460, AT1G78170, LECRKA4.3, AT1G64410, AT3G43280, AT1G22330, BAT1, AT4G06486,
AT5G35935, OASA1, DRP4D, AT4G06483, AT5G35950, AT2G16710, RTFL18, AT5G28570, AT3G32116, AT5G26350, AT2G26692, MIR826a, AT1G21695, AT2G11610, AT4G36170, AT1G70380, AT5G06420, NF-YA3, AT1G06810, LTP12, PRF5, AT2G18938, CLE42, ORP3B, AT3G24670,
AT3G61170, AT1G72570, AT5G39450, AT4G08450, AT5G32775, AT4G08830, AT3G25815, RUL1, PBP1, sks15, GRV2
